Disease: Undifferentiated carcinoma
Species: Homo sapiens
Database: DisGeNET, all sources
UMLS: C0205698
Class: Neoplastic Process

Score 0.3 or more (163):
TP53, BCL2, PTEN, CSF3, EGFR, KRAS, TSHR, TP63, BRCA1, CDH1, FN1, PTGS2, STAT3, CORO1A, PADI4, ACTB, ACTG1, ACTN4, ADCY5, ALCAM, ANXA1, ANXA4, AQP1, RHOA, ATP7B,
CCND1, BCL2L1, CAPZB, KYAT1, CCNH, SCARB1, CDC42, CDK4, CDS1, CNN3, COL5A1, CSF2, CSN2, CSN3, SLC25A10, DBI, DES, DNMT1, DNMT3B, DUSP6, TYMP, S1PR1, EEF1A1, EIF5A, ENO1,
EPHX1, ESR1, ESR2, FABP4, ACSL1, EFEMP1, FHIT, GATA3, GATM, GGT1, GNAI2, GSS, GSTP1, GSTT1, HBA1, HIF1A, HNRNPA1, HRAS, ID3, ID4, IL6ST, INSIG1, KRT5, STMN1, LGALS7,
LPL, EPCAM, MDH2, MET, KITLG, MGP, MIF, MT-CO1, MYC, NDN, OXT, PEBP1, FURIN, PDGFA, PGAM1, PGR, ABCB1, PHB1, PIK3R1, PKM, PLAUR, PPARA, PRLR, PSMA4, PSME1,
PTBP1, PTGS1, PTN, RAN, RASA1, RASGRF2, RB1, RBP1, RBP4, RCN1, RPL3, RPL6, RPS14, S100A6, SCD, SELENOP, SRSF2, SGK1, SLC12A2, SNCG, SNRPD3, SOD2, SOX9, STAT5A, PRDX2,
TF, TGFB1, TGFBR2, THRSP, TKT, TLE4, TLR4, TPM3, TRPS1, UBE2I, UCP2, VHL, EZR, XDH, YWHAZ, CASK, VAMP8, URI1, LIN7A, TSC22D1, MPZL1, TP53I3, GDA, MRC2, BASP1,
MERTK, SPINT2, PLK2, LY96, NSMF, G0S2, ANGPTL4, LSR, ACKR3, KRT71, TMEM37, TUBB2B, GLYCAM1

Score 0.1 to 0.3 (2):
H3-3B, ATP5IF1

Score below 0.1, mostly text-mined (118):
- BRAF (B-Raf proto-oncogene, serine/threonine kinase)
- SMARCA4 (SWI/SNF related BAF chromatin remodeling complex subunit ATPase 4)
- NKX2-1 (NK2 homeobox 1)
- CDKN2A (cyclin dependent kinase inhibitor 2A)
- TG (thyroglobulin)
- RET (ret proto-oncogene)
- SMARCB1 (SWI/SNF related BAF chromatin remodeling complex subunit B1)
- IDH2 (isocitrate dehydrogenase (NADP(+)) 2)
- PTCH1 (patched 1)
- SMARCA1 (SNF2 related chromatin remodeling ATPase 1)
- PDLIM7 (PDZ and LIM domain 7)
- H3P10 (H3 histone pseudogene 10)
- CLDN4 (claudin 4)
- CTNNB1 (catenin beta 1)
- IDH1 (isocitrate dehydrogenase (NADP(+)) 1)
- MSH2 (mutS homolog 2)
- PIK3CA (phosphatidylinositol-4,5-bisphosphate 3-kinase catalytic subunit alpha)
- RPE65 (retinoid isomerohydrolase RPE65)
- SPARC (secreted protein acidic and cysteine rich)
- TERT (telomerase reverse transcriptase)
- TTF1 (transcription termination factor 1)
- UVRAG (UV radiation resistance associated)
- VEGFA (vascular endothelial growth factor A)
- PAX8 (paired box 8)
- CKAP4 (cytoskeleton associated protein 4)
- AQP3 (aquaporin 3 (Gill blood group))
- AQP4 (aquaporin 4)
- BNIP3 (BCL2 interacting protein 3)
- CD1D (CD1d molecule)
- ADGRE5 (adhesion G protein-coupled receptor E5)
- CDK2 (cyclin dependent kinase 2)
- CDKN1A (cyclin dependent kinase inhibitor 1A)
- CDKN1C (cyclin dependent kinase inhibitor 1C)
- CDX2 (caudal type homeobox 2)
- CIRBP (cold inducible RNA binding protein)
- CYLD (CYLD lysine 63 deubiquitinase)
- DPYD (dihydropyrimidine dehydrogenase)
- DUSP1 (dual specificity phosphatase 1)
- LPAR1 (lysophosphatidic acid receptor 1)
- EGR1 (early growth response 1)
- EMD (emerin)
- ERBB2 (erb-b2 receptor tyrosine kinase 2)
- F9 (coagulation factor IX)
- GAPDH (glyceraldehyde-3-phosphate dehydrogenase)
- GPC3 (glypican 3)
- GPLD1 (glycosylphosphatidylinositol specific phospholipase D1)
- GRP (gastrin releasing peptide)
- MSH6 (mutS homolog 6)
- HHEX (hematopoietically expressed homeobox)
- HSP90AA1 (heat shock protein 90 alpha family class A member 1)
- IFN1@ (interferon, type 1, cluster)
- IFNA1 (interferon alpha 1)
- IFNA2 (interferon alpha 2)
- IFNA13 (interferon alpha 13)
- IFNA17 (interferon alpha 17)
- IFNG (interferon gamma)
- IL10 (interleukin 10)
- IL18 (interleukin 18)
- ITGAM (integrin subunit alpha M)
- ITGB2 (integrin subunit beta 2)
- LMNA (lamin A/C)
- MLH1 (mutL homolog 1)
- MSN (moesin)
- MT-CO2 (mitochondrially encoded cytochrome c oxidase II)
- MUC1 (mucin 1, cell surface associated)
- MUC2 (mucin 2, oligomeric mucus/gel-forming)
- NFKBIA (NFKB inhibitor alpha)
- NPC1 (NPC intracellular cholesterol transporter 1)
- NRAS (NRAS proto-oncogene, GTPase)
- PCNA (proliferating cell nuclear antigen)
- SERPINB5 (serpin family B member 5)
- PMS2 (PMS1 homolog 2, mismatch repair system component)
- POLE (DNA polymerase epsilon, catalytic subunit)
- PPP2R1A (protein phosphatase 2 scaffold subunit Aalpha)
- MAPK3 (mitogen-activated protein kinase 3)
- TAS2R38 (taste 2 receptor member 38)
- RRAS (RAS related)
- CCL22 (C-C motif chemokine ligand 22)
- SMARCA2 (SWI/SNF related BAF chromatin remodeling complex subunit ATPase 2)
- SRF (serum response factor)
- SSTR4 (somatostatin receptor 4)
- ZEB1 (zinc finger E-box binding homeobox 1)
- TFF1 (trefoil factor 1)
- TIE1 (tyrosine kinase with immunoglobulin like and EGF like domains 1)
- TPT1 (tumor protein, translationally-controlled 1)
- TYMS (thymidylate synthetase)
- VTN (vitronectin)
- SCLC1 (small cell cancer of the lung)
- CCDC6 (coiled-coil domain containing 6)
- NCOA4 (nuclear receptor coactivator 4)
- FOSL1 (FOS like 1, AP-1 transcription factor subunit)
- HMGA2 (high mobility group AT-hook 2)
- ARID1A (AT-rich interaction domain 1A)
- CDK5R1 (cyclin dependent kinase 5 regulatory subunit 1)
- MSLN (mesothelin)
- PTGES3 (prostaglandin E synthase 3)
- TMED10 (transmembrane p24 trafficking protein 10)
- CADM1 (cell adhesion molecule 1)
- NUPR1 (nuclear protein 1, transcriptional regulator)
- ADGRE2 (adhesion G protein-coupled receptor E2)
- SMARCAL1 (SNF2 related chromatin remodeling annealing helicase 1)
- TET2 (tet methylcytosine dioxygenase 2)
- FBXW7 (F-box and WD repeat domain containing 7)
- EMSY (EMSY transcriptional repressor, BRCA2 interacting)
- SLC12A9 (solute carrier family 12 member 9)
- AKR1B10 (aldo-keto reductase family 1 member B10)
- ARID1B (AT-rich interaction domain 1B)
- MAP1LC3B (microtubule associated protein 1 light chain 3 beta)
- MRO (maestro)
- MAP1LC3A (microtubule associated protein 1 light chain 3 alpha)
- MUC16 (mucin 16, cell surface associated)
- NUTM1 (NUT midline carcinoma family member 1)
- TMED10P1 (transmembrane p24 trafficking protein 10 pseudogene 1)
- MIR126 (microRNA 126)
- MTCO2P12 (MT-CO2 pseudogene 12)
- LOC110806263
- H3P17 (H3 histone pseudogene 17)
- H3P47 (H3 histone pseudogene 47)
